# WAY-186744

Organism: Homo sapiens
Source: Probes & Drugs

Targets (9):
- FFP: biochemical pActivity 4.65
- FBXO3 (F-box protein 3): biochemical pActivity 4.7
- MEN1 (menin 1): biochemical pActivity 4.75
- KDM4E (lysine demethylase 4E): biochemical pActivity 4.6
- TGR: biochemical pActivity 4.65
- MAPT (microtubule associated protein tau): biochemical pActivity 4.45
- KMT2A (lysine methyltransferase 2A): biochemical pActivity 4.75
- RECQL (RecQ like helicase): biochemical pActivity 6.5
- ALDH1A1 (aldehyde dehydrogenase 1 family member A1): biochemical pActivity 4.4
